Organism: Homo sapiens
Source: MSigDB 2026.2.Hs, Human Phenotype Ontology

Members (36):
CDKL5 EEFSEC SLC1A3 ATP1A2 RNU6ATAC ARX SCN2A PNKP OTC SIK1 TRIM8 PDHA1 GRIN1 SCN1B CASK NFIX CACNA1A PIGP NEUROD2 DAGLA PIGQ DMXL2 SLC2A1 SLC32A1 GRM7
KCNA1 SLC25A22 LGI1 ATP1A3 CACNA1E RHOBTB2 GNAO1 SLC6A19 CACNB4 TPK1 KCNQ2

Gene set: HP_EPISODIC_ATAXIA
Episodic ataxia. Periodic spells of incoordination and imbalance, that is, episodes of ataxia typically lasting from 10 minutes to several hours or days. [https://orcid.org/0000-0002-0736-9199]
Exact source: HP:0002131
